Organism: Homo sapiens
Source: Enrichr library DSigDB
Set type: genes related to a drug: targets, kinase assay hits, perturbation signatures and literature links
Resource: http://tanlab.ucdenver.edu/DSigDB/DSigDBv1.0/

Genes (11):
- DRD1 (dopamine receptor D1)
- BCL2L1 (BCL2 like 1)
- GMNN (geminin DNA replication inhibitor)
- CYP2C19 (cytochrome P450 family 2 subfamily C member 19)
- CYP3A4 (cytochrome P450 family 3 subfamily A member 4)
- BCL2 (BCL2 apoptosis regulator)
- BAX (BCL2 associated X, apoptosis regulator)
- TDP1 (tyrosyl-DNA phosphodiesterase 1)
- CYP2B6 (cytochrome P450 family 2 subfamily B member 6)
- CASP3 (caspase 3)
- HSD17B10 (hydroxysteroid 17-beta dehydrogenase 10)

Gene set: FGIN-1-27 CTD 00002967
